Organism: Saccharomyces cerevisiae S288C
Source: Saccharomyces Genome Database phenotype annotations

Genes whose perturbation gives this phenotype (1):
- HSP82 (Hsp90 family chaperone HSP82): reduction of function, classical genetics, UV (80J/m2), inviable PMID:32139682

Phenotype: UV resistance: decreased (radicicol)
Parent terms: is a UV resistance: decreased
